Gene set: LAPTM4A
Species: Homo sapiens
Database: Harmonizome dataset Pathway Commons Protein-Protein Interactions
Description: lysosomal protein transmembrane 4 alpha. This gene encodes a protein that has four predicted transmembrane domains. The function of this gene has not yet been determined; however, studies in the mouse homolog suggest a role in the transport of small molecules across endosomal and lysosomal membranes. [provided by RefSeq, Jul 2008] (NCBI Entrez Gene Database, 9741)
Link: http://www.ncbi.nlm.nih.gov/gene/9741
Set type: interacting protein
Association: protein-protein associations from low-throughput or high-throughput protein-protein interaction data
Measurement: association by data aggregation

Genes (12):
E2F1 ELAVL1 HNF4A HNRNPU IGF2BP3 NEDD4 NRF1 TAF1 TFRC TUBB3 TUBB4A UBC
